Set: HP_SHORTENING_OF_ALL_PHALANGES_OF_THE_TOES
Species: Homo sapiens
Database: MSigDB 2026.2.Hs, Human Phenotype Ontology
Description: Shortening of all phalanges of the toes. Developmental hypoplasia (shortening) of all phalanges of the foot. [https://orcid.org/0000-0002-0736-9199]
Exact source: HP:0005035

Members (9):
HOXA13 SOX9 TRPV4 NOG ARSL KCNH1 PIGF VAC14 FIG4
